Organism: Homo sapiens
Source: miEAA, GO Annotations indirect mature

microRNAs (159):
hsa-miR-25-3p, hsa-miR-3942-5p, hsa-miR-1915-3p, hsa-miR-148b-5p, hsa-miR-1252-3p, hsa-miR-223-5p, hsa-miR-3942-3p, hsa-miR-30d-5p, hsa-miR-761, hsa-miR-3649, hsa-miR-6874-3p, hsa-miR-34a-5p, hsa-miR-5093, hsa-miR-6837-5p, hsa-miR-1909-3p, hsa-miR-224-3p, hsa-miR-6771-3p, hsa-miR-17-5p, hsa-miR-511-3p, hsa-miR-3689d, hsa-miR-16-2-3p, hsa-miR-877-5p, hsa-miR-21-5p, hsa-miR-20b-5p, hsa-miR-548g-5p,
hsa-miR-6838-3p, hsa-miR-190a-3p, hsa-miR-1277-5p, hsa-miR-32-5p, hsa-miR-6797-3p, hsa-miR-130a-3p, hsa-miR-5697, hsa-miR-155-5p, hsa-miR-6851-5p, hsa-miR-128-3p, hsa-miR-4703-5p, hsa-miR-6510-5p, hsa-miR-4272, hsa-miR-92b-3p, hsa-miR-548x-5p, hsa-miR-5100, hsa-miR-100-5p, hsa-let-7e-5p, hsa-miR-5011-5p, hsa-miR-543, hsa-miR-181b-5p, hsa-miR-454-3p, hsa-miR-711, hsa-miR-26a-5p, hsa-miR-5010-3p,
hsa-miR-200c-3p, hsa-miR-6499-3p, hsa-miR-19a-3p, hsa-miR-548f-5p, hsa-miR-210-3p, hsa-miR-335-5p, hsa-miR-665, hsa-miR-299-5p, hsa-miR-4704-5p, hsa-miR-4731-3p, hsa-miR-146a-5p, hsa-miR-6853-5p, hsa-miR-6516-5p, hsa-miR-6840-3p, hsa-miR-1468-3p, hsa-miR-3190-3p, hsa-miR-8064, hsa-miR-30e-5p, hsa-miR-4801, hsa-miR-4465, hsa-miR-1253, hsa-miR-500b-3p, hsa-miR-4662a-3p, hsa-miR-4540, hsa-miR-570-3p,
hsa-miR-527, hsa-miR-218-5p, hsa-miR-495-5p, hsa-miR-6770-5p, hsa-miR-6514-3p, hsa-miR-6722-3p, hsa-miR-4482-3p, hsa-miR-544a, hsa-miR-3168, hsa-miR-3714, hsa-miR-363-3p, hsa-miR-8075, hsa-miR-181d-5p, hsa-miR-144-5p, hsa-miR-7-5p, hsa-miR-16-5p, hsa-miR-195-3p, hsa-miR-4322, hsa-miR-605-3p, hsa-miR-367-3p, hsa-miR-181c-5p, hsa-miR-6894-3p, hsa-miR-146b-5p, hsa-miR-423-5p, hsa-miR-892c-5p,
hsa-miR-3925-5p, hsa-miR-455-3p, hsa-miR-3666, hsa-miR-1282, hsa-miR-93-5p, hsa-miR-548aw, hsa-miR-1297, hsa-miR-4296, hsa-miR-6073, hsa-miR-539-5p, hsa-miR-7153-5p, hsa-miR-214-3p, hsa-miR-181a-5p, hsa-miR-4265, hsa-miR-301a-3p, hsa-miR-519d-3p, hsa-miR-3978, hsa-miR-4712-3p, hsa-miR-6807-5p, hsa-miR-136-5p, hsa-miR-6764-5p, hsa-miR-5087, hsa-miR-1268a, hsa-miR-548aj-5p, hsa-miR-6076,
hsa-miR-8069, hsa-miR-106b-5p, hsa-miR-4685-5p, hsa-miR-4494, hsa-miR-6134, hsa-miR-6811-3p, hsa-miR-7161-3p, hsa-miR-3668, hsa-miR-142-3p, hsa-miR-4648, hsa-miR-92a-3p, hsa-miR-577, hsa-miR-130b-3p, hsa-miR-9-5p, hsa-miR-4671-3p, hsa-miR-1268b, hsa-miR-5584-3p, hsa-miR-299-3p, hsa-miR-3619-5p, hsa-miR-4262, hsa-miR-26b-5p, hsa-miR-5707, hsa-miR-545-3p, hsa-miR-548e-5p, hsa-miR-301b-3p,
hsa-miR-518a-5p, hsa-miR-331-3p, hsa-miR-484, hsa-miR-122-3p, hsa-miR-19b-3p, hsa-miR-646, hsa-miR-4295, hsa-miR-1914-5p, hsa-miR-20a-5p

microRNA set: aggrephagy (GO:0035973)
